Organism: Homo sapiens
Source: Harmonizome dataset ENCODE Transcription Factor Targets (part 1 of 4)
Set type: transcription factor
Association: target gene-transcription factor associations by binding of transcription factor near transcription start site of gene
Measurement: transcription factor DNA-binding by ChIP-seq

Genes (10908):
KPNA3 MAFG LOC344967 LHX5 MIR4798 LRATD1 BAX GPX3 RAD54L PARS2 GNPDA2 ARHGAP22 KAZALD1 INO80B MIR3917 HSD52 IRF2 ATG2B LOC257396 NOG CRIP1 B3GALT6 KLHL2 AFAP1-AS1 RGS17
HCG25 CORO2B ARMH1 PTRHD1 NCLN COPS7B IL34 NTHL1 CCDC25 PDP1 FARS2 GDF1 POR IRAK2 MAD1L1 AGBL2 NUDT18 MPHOSPH8 HSD3B7 EXOC6B MIR3678 POC1A ELF4 PLCL1 C14orf93
PIK3R4 GORASP2 ARHGAP11B LPIN2 CATSPERG DLX2 EDC3 ARHGEF3 APOOL DERA GAS7 MRPL11 GABARAPL2 DNAAF19 JDP2 GMFB CEBPD GEMIN2 AASDHPPT PRCP NDC1 MT1E CTBP1-DT UQCC6 ERAP2
C1QL2 ARHGEF7 FANCD2OS MVB12B DDB2 IRF2BP1 NGB ADAMTS14 CCDC38 GTF2A2 CPVL AKT1S1 CPNE1 MIEF2 NDST2 CREB1 MEX3B DOCK10 ANGPTL5 MAN2A1 CENPV CDK6 ATP12A IL17RD MTERF3
EMG1 PI4K2A DCTN2 CHCHD7 TMEM250 ADGRG3 ABCG2 GXYLT1 HSPE1-MOB4 CENPW MTFR2 NOL7 ANO10 CORO1C LONRF2 MR1 FRMD6-AS1 RIBC1 COXFA4L2 CPA4 PNRC1 PRKCH MMAB FLNC EFCAB14
COMTD1 EDARADD ASB16-AS1 PCYT1B C17orf58 CRPPA PFDN4 LOC100505795 ATP6V1G2 MATR3 EIF1AX KNL1 PPM1N GGA1 DENND4B MMP23B CHAC2 CDH11 RBM10 C17orf100 KEAP1 CBS MTF1 PCDHA11 CRTC1
LIX1L OAT DPH1 GPR35 NIPSNAP1 KLHL10 JPX CCDC3 CYBC1 ATP6V0A1 INTS2 DCUN1D4 ARHGAP6 ESS2 LINC00596 GPHN DNAJC11 MPV17L2 MDM4 MMP2 C12orf75 PIGS MNT RNF32-DT CFAP206
MIR4795 PDRG1 GUK1 FRS2 IFI6 NR1D2 CARD8 MRPS7 ADNP2 COMMD9 ABCB4 LAMP2 KCTD21 EPM2AIP1 CFL1 PRSS21 CALN1 PCBP4 CCDC6 NUDT21 CAAP1 OCLN LOC648691 KLK10 PTDSS1
MIR106B FAM120A PHKA2 NPTX2 AGO1 HCRTR1 GTPBP1 DIO3OS NEUROG2 CCDC40 MIR1226 PPIA CCDC167 DHX36 LRP12 MIR542 MEF2B NSDHL MIR4787 AMIGO3 POFUT3 MRPL21 ICE1 POLG LY6E
LDOC1 LRRC46 CD164L2 ADISSP ESPL1 CFAP300 PXK COX16 MAPK1 MIR647 BIN1 LOC100131691 WASHC2A EXTL1 FRZB MIR326 PPIG SPMIP3 KLHL18 RAP2A BRWD1-AS1 CAMK1 MRPS18A HROB LOC100130950
TLCD3A CEP95 PEX7 BRINP3 H1-10-AS1 COL25A1 FGR CIZ1 MIA3 CELF1 LRCH4 EPB41L2 GAB1 LOC100128682 GTPBP3 CXCL14 QRSL1 MUC1 GRIA1 AMBN MACROD1 NLRX1 NUS1 ANKRD18A NCOA6
CAPRIN1 MBOAT7 HMGN3 DZIP3 ERF MAPK13 GPX8 MIR3651 PTGDR2 KLHL8 EIF4A3 PARPBP PTPRJ LRRC20 BMP4 RCBTB2 ADAM19 LOC399815 CCDC9 COL14A1 KLF4 LTBP3 MIR1281 HMG20A CCR9
CCR7 LZTR1 FBXL19 MIR4500HG AQP1 CENPL CAPG NMNAT1 MACIR NCAN CPSF7 HIPK1 FMNL3 FAHD1 PLXNB2 AARD LMO3 ITGA1 CCDC121 FMNL2 GNAI3 LPA NDUFA8 MYZAP CSTF2
RANBP2 MAP1S OR9A2 CECR7 PIK3CD-AS1 METTL8 PTTG1 PRDX2 FGF10 ELK4 MEGF8 IL12B CENPO PLEC LRRC71 AARSD1 NDC80 DOP1A PDCD5 FBN3 H2BC12 C22orf46P ANKRD36B EMP2 PGM3
NELL1 MAGEF1 PDHB DSC2 CCDC24 CXorf65 CCL24 FZR1 PKP3 CCDC78 PLD5 PRKAB2 PCED1B GCNT2 PLA2G12A GALC PTPRS FBXO32 PPP1R27 EIF1AD NEK2 JUP PRSS27 RUMY4 MAPKAP1
EMC6 IL5RA QNG1 LRFN2 NKAIN1 IRX6 CHRNB1 AKAP1 PDPR ATP5F1A MAN1C1 PDK4 LRTOMT BHLHA9 C15orf61 POLK AMPH RAB11FIP1 MED16 NCBP1 DACT3 INTS7 ARHGAP23 ATG101 PAXIP1
PRDM15 DACT1 NQO2 CTNNA1 HDAC6 MIER3 DAZAP1 ESRRG DRAM2 FHAD1 PSMD3 HSP90AA1 C1GALT1 LMO7 EOMES BAGE3 RNF112 GSK3A ATP5MJ RAB6B MAPK6 MYCNOS CHD1L CWF19L2 DMTF1
NUB1 NDE1 CMIP PROP1 FBXL21P HM13 COPS7A GPR37L1 CSNK1A1 NMRK2 TMEM94 FBXO4 DOK6 MTA2 NUP188 FLJ16779 RBAK INPP1 LOC728613 ARL14EP MAN2B2 MRPL36 CANX MIR3646 MRC2
NOVA1 CERS5 GAA LRRC58 GALNT7 DTX1 RAB24 RAB36 ADPRHL1 CEP162 LYPD3 MIR19A HCG18 PYROXD2 MEX3C IQCN CD79A DPF2 KLHL32 BBS12 PTX3 PHACTR4 LINC02716 CCM2 PSD2
MRM2 IGFBP1 DPH7 ADRA1D PSMD11 SLC49A3 FDFT1 LOC81691 PLCB3 ALDH1A1 LIPT2 CACNA2D2 BEAN1 DKK1 APTX NDUFV1 CD58 ATOSB IGDCC4 CFAP20 CASP9 MIR7-3 AJUBA ANKRD35 ESD
RAB27A ATM FCHO2 CRABP2 CEP97 BGN MIR570 ANXA5 CUTA ARMC10 GPRIN3 GLRB DLEU2 EGR4 MIR4706 OSTM1 EEF1AKMT1 CNBP DNAJB3P PPIC EEF1G INPP5E MANEAL RFK MYO1B
C8orf58 FAU FBXO15 ANKRD11 DDX12P MRPL49 PDCL3 RAD51C MCM3 IGF1R MISP GSC2 DECR1 CSPP1 INTS4 MIS12 ARL11 PMS1 CA5B FRYL CNOT6 CA3 DRGX PTGS1 LOC646903
H2AC6 ANXA3 DDHD2 PPIB BRF1 RTL6 ERO1A GLB1L2 EIF2B1 BRME1 NSUN3 AMER3 EPB41L4A-AS1 GPR62 DEK MED4 NR2C2AP ARFGEF1 LAMB2 FAS MIR29A ARF6 MBTPS2 FAM47E-STBD1 CDAN1
CALHM3 LYRM9 PCMT1 DEPDC7 HSPA14 RBM12B-AS1 KPNA1 HAUS1 BCKDHA MIR4646 HMX3 FADS6 BRCC3 LANCL3 JUND C16orf46 ISL2 GINS1 NMRK1 ARSD FOXF1 ABCC10 PPFIA3 CLEC16A MAP4
DOC2A CGNL1 RBM17 DONSON TAFA4 PRKRIP1 APRT PCOLCE DDX17 FOXM1 NDEL1 HSPA7 NAB2 PPBPP2 TLE5 CD3D ANKRD13D MTG2 GNA11 DRC8 PRPF4 RIMKLA RPP38-DT COL1A2 C9orf43
JAG1 ABHD6 KREMEN1 ABCA2 KRTCAP2 RET FGF11 ISCA1 PSMD6 CARD8-AS1 PDLIM7 MARCKS MORF4L2 NDUFC2 OST4 FANCB CCDC171 NCOR1 IGBP1 FBXL7 ALDH4A1 ARPC4-TTLL3 PLLP MIB1 NET1
CHIC2 HEXD NECAP2 LOC440434 NDUFB11 ARFIP2 P2RY2 BORCS7 FUNDC2 MRGPRG KCNMB3 PRELID1 MMADHC CIDECP1 AGER MIR1185-1 CPNE9 EMILIN3 LOC100505715 PDGFA EHMT1 MTRES1 MIR4776-1 CITED1 FITM2
APBB2 PTF1A ZNF875 MDN1 CAND2 CYP2R1 FAM124A FBLL1 MFN2 GOLT1A RTL10 HOMER3 RDM1 MIR101-1 GPRASP1 ARMCX2 GGN PAQR8 ETNPPL PCF11 DVL1 PPDPF NR6A1 HAUS7 POLR3D
DNAJC25 MERTK CDKL1 RFPL4B MIR423 KIF9 CCDC148 MAPKAPK5-AS1 FBXO43 NBR1 DHCR24 HNRNPK PLPPR5 NPM1 KIF4A CNOT8 SLIRP-OT1 LOC728730 CDKN2A AQP7 POFUT2 ELF3 KDM1A DNAH6 DOCK4
ASPH GALNTL6 LPGAT1 SLC60A2 METRN HSD17B10 FLAD1 DDX39B PTPRM MTDH ASB8 PMS2P1 MKNK1 CFAP20DC MGAT2 RHNO1 RCHY1 LRFN5 PLA2G15 LRWD1 NEGR1 MIR3175 EIF2AK2 PFKL MSL2
RAET1K MYSM1 CEP55 ACTN1 LEAP2 ABCB7 JKAMP ARSA DDX27 MYL6 CCDC9B FLNB PNPLA6 RMDN1 POLE4 LOC148413 MIR451A ASB7 MITF KL JADE2 FBXW8 PDZD7 MAN2B1 LRSAM1
MIR17HG FBXO36 NT5M ANKRD13C-DT CCDC159 CXXC1P1 BCL9L RBM45 C21orf58 NAA35 OR2T1 CASC3 LRP1 HLA-H GFPT1 RBSN PRKD2 PBK ALDOC RAB41 NSFL1C GLE1 NDUFS8 FOXN3 PPP1R3G
MIR4687 PCMTD1 MBD3 POP1 PARP10 ADAMTS16 MRPS15 PIGK AKR1A1 LDLR OSGIN2 KIF3B PTER CXCL6 DMAP1 PAK4 MRPL32 LMLN MIR1284 RGS7BP GDPD1 CAPN5 PGRMC1 ERVK13-1 PSME4
ACTR5 ATP6V0CP3 FAF2 KCNH1 HNRNPH3 FNTB NANOS1 HNRNPUL2-BSCL2 LRATD2 CFAP144 CHCHD5 MCFD2 CASC15 H4C9 PARP12 CRLS1 OPA3 CCDC186 NUP62 NCEH1 CPA2 PACS2 ATRNL1 SLC66A2 BHLHE40
IMMT MIR193A ANKRD34A DUSP6 RAB27B MIR4258 LOC283856 NUP62CL OAZ3 GRP CYP26A1 LOC100507053 LOC731424 PCID2 ENDOV MYO18B BACC1 FRAS1 DNAH12 SHLD2 RALGAPA1 FOXA1 MIR623 PPARG ENOSF1
LHFPL6 LRFN4 BTNL9 ATP6V0D1 PRRX2 DDAH1 LINC00222 H2BC11 MT1F FBXO9 DGKD PPIL3 CENPC ILDR1 MAP3K3 PTOV1 NEK9 LONP2 NEMF CHST9 RCN2 CBX7 GAGE4 PAK1 ARPC5
MTSS1 CIDEA MRPL24 MYBL1 PPP1R37 MIR574 FAM120C GMPS IRF5 NDRG4 OR8G2P PKP1 MAGEA1 PAK3 FOXJ2 PRF1 RBM24 POFUT1 LOC441601 LINC01194 KCNJ18 PSMB7 MIRLET7I GTPBP10 COX6A1
PSMA2 LOC100288911 PRSS22 PTGES RAB7A MED18 DAAM1 ATP11B ARPP19 PTPN11 IL4R PCDHAC2 CTSD CCDC181 GRAMD1C MSANTD3 EMX2 MRPS26 PTK2B CASP4 RIC3 ELF1 ASXL3 PROK2 ILKAP
CIMIP2C PSTK FBXO33 NETO1 HORMAD2 GLUD2 CUL3 ARHGEF10L DLK2 MIR631 SPMIP4 CCN1 LOC286189 MPP2 LINS1 ARPC1B MIR9-1 GRM7 ITPR2 EPB41L5 KDM4B MACROD2 HOOK1 CNPY4 RHCE
CASP3 H19 CFAP36 CCDC34 AK1 ARHGAP4 MLF1 EXOC7 ARL16 NAGPA EPHA10 CHDH DKK4 LAMA1 IFI30 CHRDL1 ASIC2 H2AC8 RIPK3 CRACR2A OR2G3 NUCKS1 LRRC8E HEATR3 MEIOB
MIR1258 CKAP4 CGN MIR622 LIG3 BTBD2 GAL3ST3 NUPR1 LRRC3 RASGRP4 FAM76A RNASE4 CCT6A LRRC42 CRBN CNDP2 PTDSS2 BCL2 CCNQ GPATCH4 COX11 C8orf76 CREB3L4 MOSPD1 KRT18P55
GCA EDA KRT8 KDM3A GRPEL1 MYL9 PPP1R21 C14orf180 R3HDM4 FHOD3 DCLK1 RAB34 MAP3K7 PI4KA CYC1 PAX6 MGAT3 RMI1 BZW1 BAHCC1 PLA2G4F MED22 DAG1 PRDX5 NONO
BECN1 MIR148A CHD9 RBMS1 FNDC11 RBM25 PINX1 MAP3K8 FAM24B-CUZD1 CCNO FLCN NUCLEOLIN DEPDC1 PRDM2 PYY2 CHFR NTN4 MEIS2 JPT1 MIR210 CLU RND1 PHOSPHO2-KLHL23 BMP3 EFR3A
LSG1 MRPL10 CAST POLDIP2 NKX2-4 GJA4 CCDC85B PAK6-AS1 EFNA3 HDAC9 CAMKMT ARHGEF26-AS1 PPP1R3E LOC100288846 BTN3A2 RAD51 LMX1A NCOA5 HARS2 ETFB ABCC8 PSME3 PHOSPHO1 IL13RA1 PAWR
GUSBP5 IFT172 FGF2 GIT2 HYAL3 ALDH1L1 MAGI1 CXCL1 PRR7 E2F3 LINC00482 BSN CBR3 HEMK1 PPP6R1 LINC00485 MIR424 BTN2A1 CXCL8 NDUFAF5 HPCA LTA4H PDCD10 ABCC5 PEAK1
ACO1 CEP120 DCLRE1C NAMPT LGALS3 AMOTL2 KBTBD8 B3GLCT BNIP5 BTF3L4 MAGEC1 MIR3649 ELAVL4 C7orf25 MYC RNF146 LOC100507501 GAS2 LOC100287944 HSPG2 GPR162 EID2B DBNL ADAMTSL3 NKX1-2
ERH PLAU OGG1 INPPL1 AHSA1 CCNK FAM91A1 ABCD4 ENC1 KBTBD2 NIBAN2 CAVIN3 GPR139 LHFPL3 MIR3945 GPRASP3 METTL24 NDUFS5 PROS1 PIH1D1 CDK17 ADAMTS1 LRRN4CL CYP2U1 C2orf72
PCDH12 KLHL21 ENG GALR3 MIR630 CHPF2 LOC100288748 ACP7 NUDT4 GAGE2C KMO EMID1 PTH2 ATG5 NKX3-2 LOC388553 RADX MIR7-3HG MKRN1 GRWD1 UTP25 HERPUD2 ADI1 PCDHB5 FSTL4
RAD18 DTX3L NPM3 BBS4 BTAF1 FAM220A LOC728175 ARMH3 PDE5A GOLGA4 B4GALT2 JMJD7 AQR NRF1 ETV7 IRX4 RAI1 BID GPR75 LINC03040 MAPKBP1 DNAJB2 CEP131 PMF1-BGLAP MANBAL
GPR85 KLHL26 GRINA MOB3B NIPAL1 COL16A1 TAFA5 NBPF11 ENO4 EPHA7 CLSTN3 FLNA PRR29 CCNYL1 PAOX FLJ36000 DSG3 DSCR4 ADAP2 DGKE CNOT10 MOGAT2 ORC5 C5orf47 CMSS1
HRK DDX18 GCN1 GPR6 NBPF3 MRPL34 GATAD2B PSMG1 SAMTOR C15orf40 DNAJC4 HBZ MIR4638 MOGS DFFA CHMP2B EGFEM1P CFAP74 LOC284865 PLOD3 ATG4B LHFPL2 PTBP3 PPM1H FAAP24
DECR2 CTDNEP1 MFAP3 MYRIP IL6ST FAM90A1 ETFA ATXN1 VPS50 KRTCAP3 FPGT-TNNI3K ARHGAP31 GMDS ATP5ME CEBPZ KBTBD11 MIR18A MROH6 LITAF ASAP1 IL10RB GCM2 PRDM8 ASAH2 KIF19
FAM217A EXTL2 LINC00479 PHETA2 GPATCH2L ALKBH5 AK4 APBA2 MYO7A PAX6-AS1 ABCB6 PSMC3IP MIF MGA CTTNBP2 PSMB8 RIOK1 FRMD5 IGSF9B CDK5RAP2 FOXE1 ADGRE5 NEBL FASN C11orf21
RCC2 PGBD4 ATF1 PUM1 LIAT1 IGF2BP3 CWF19L1 CLASP1 EAF1 AIRE BOK LOC283332 KANK1 DMAC2 MAST1 PTPN3 GABRA4 GALNT13 GEM F2RL1 FXYD6-FXYD2 ERO1B ANKRD24 CBLB KIF17
LACTB NACC1 LMAN1 PIP5K1B GABRQ MIR3684 AGMAT AP4S1 NEIL3 DPY19L2P4 KLF11 COL4A6 EMC9 PDHA1 ARL4D OXLD1 LRRN4 COL23A1 MPPE1 DLX1 CHAMP1 LOC100270746 CIT ATP5PB RNF126
ACTR6 PDE3B DRC4 LOC100128164 CABYR POLR1G KHNYN RASGRP2 GOSR2 NID1 RHOBTB1 FER IDI1 EIF3A MT1DP ANPEP BTBD3 MIR450A2 NLRP2 APBA3 CCNDBP1 LHX6 BCAT2 LMBRD2 CPXM1
NOMO2 GKAP1 FAM135A PSAT1 MAP2K5 MCCC2 MIR451B DENND5B LOC100506472 DENND10 ITGB4 KIAA1958 RNF152 KLK8 CLIP4 NOS1 PLCXD2 CCNP IGF2R IFT38 PROSER1 KAT7 MRPL47 GCSAML CHST11
ENOPH1 ATP8B5P FPR3 LOC339975 BET1 RGCC ANP32A IKBIP PDCD7 ARHGEF37 APOC1P1 PTPRT EIF4A2 C16orf86 PRRT4 EPHA6 PAPLN DCAF12L2 ATP5PF HRAS IFNGR2 DHFR ADSL AP1S2 BRK1
GAS1 ANKRD20A5P PKM KCNN1 GON7 ING1 GPR132 GRIN2D PEX1 HOXC5 MRPL17 EIF2A IL12RB2 LOC401052 MIR4710 ATF2 DISP3 MYBBP1A OVOL2 C2CD4A RBPJ LARP1B BHLHA15 RIN1 NUDT1
PUS1 PURA ABHD10 GLCE EFNB1 CTTNBP2NL ADAMTS9-AS2 RIOK2 RAB35 ACOT4 LTBR ATG10 CRY1 RHOF GPR161 CSNK1D MMD ANKRD36 CFAP58 HACD2 LOC100289230 EMX1 MBD5 RLIM MIR34B
INTS5 CTF1 AGO3 CHMP1A GATAD1 LRRC23 MIR3918 GTPBP2 DENND10P1 EIF4E CAPN2 CSRNP2 GLT8D1 ACOXL TRMO CATSPER2P1 ABCA8 PWP2 LRFN3 H2AC4 CARM1 FOXJ3 CHMP5 ENOX2 PCNP
EIF4E3 GJB3 PTGER3 PLA2G4A MIR3667HG LOC153684 RIPOR2 CROCC OSBPL6 HSPA9 GAB3 CHRNA5 OGDHL CITED2 CA10 ARHGAP20 NGF FAM149A CCAR1 LOC389332 NNMT HSPA1L EPN2 RCAN2 DAGLB
PSMG2 KCNK9 MTM1 COPA REEP1 DOC2GP DNM1 MED17 BBOF1 NISCH CHMP6 KAT5 CCT8 ODF2 HS3ST2 NR4A3 FSCN1 FAM20B FAHD2A LOC728392 P4HA1 ODR4 ARGLU1 DPY19L2P2 NLRP6
CACNA2D1 KIF13A EIF4A1 MIR4692 C9orf78 NINJ1 NOL10 LOC654342 KIF7 PPP4R1L AGAP3 MC1R CREM RHEBL1 MIR4736 NGRN ITSN2 NFKB2 KMT2A CC2D1A MIR3616 ABCA15P FKBP8 PTRH2 E2F6
MUC20 CDK2AP2 MAPKAPK5 MAPK12 MIR4426 BEX4 GBP2 ERAL1 CSE1L IQSEC2 NAA60 ARID1A ARSB NRN1L FAM180A DNAJA4 SNHG32 CFAP418 OR2F1 MPP4 DHRS4-AS1 CCDC74A MIR4273 ARSG GPR39
MIR34C MYO1C ESF1 HMGXB3 GABRA2 FLT1 PSMB1 ACAA2 MRPS23 CD200 XTBD1 TIMCC C11orf52 ITSN1 FBLIM1 RAPGEF6 CYB5D1 GYG2P1 COPS9 NDUFA2 CETN3 NOTCH1 RELN LOC100129027 MIR4514
PEX13 CHM AGTPBP1 LRP5 BTG4 H3C10 ELMO2 ADCY8 IKBKG POPDC3 RNF139 KREMEN2 LMNA CTH GLMP AP5M1 CD93 HES6 CLSPN DAPP1 MAPKAPK2 CEPT1 CLVS2 MIR302A ITGAV
CT62 GOT2 IFITM1 FKTN IRS2 C19orf48P ARHGEF19 PAPOLA LUC7L KIF11 IGSF9 BICDL2 NSD1 HMGCL IDUA QPRT ARHGAP9 DVL2 OAZ1 MRPS18C METAP2 VCF2 HMX2 AP4B1 GLTP
PALM MOCS2 GASK1A MIR658 C1QL3 MIR4442 FNDC3A FAM43B CEP63 CILK1 GALK2 PXDN CTSH RFFL DCLK2 KIFAP3 ISCU MADCAM1 DDR2 RBM8A FUCA1 RAB3IP PROM1 CEP250 GHRL
MAP1LC3B EEF2K CHST7 BBS1 CCDC61 PPIEL ABHD12B MIR675 PCIF1 ABHD18 KLHL28 ELP4 CD44 MAMLD1 ITPA CDH6 DNMT1 MIR25 MBOAT1 IL17RA GPR26 ANKRD19P FLJ42351 ING4 CCT7
MIR365A HPDL MCUR1 HRH2 KCNQ1 POMK HAUS6 C8orf74 MIR132 CARD11 WDCP RABL6 NPHP3 MEGF6 DGKH ACAT2 MIR4733 INKA1 PYROXD1 PSMG4 DNAJC1 KCND3 LRIT1 FOXB2 KHK
PSMB2 ATP5MF-PTCD1 MRGPRF LOC285626 TEKTL1 LINC00466 OR2AT4 NADK RBL2 PDZK1IP1 MAPK1IP1L E2F5 FAM163A KCP MEIS1 PRPF3 DDX39A PURB RNASET2 DNM1L POGK LIN37 NDUFB6 BROX ANXA1
ATP11A ABCA3 AP3B1 MAPDA DYNC2H1 DNAJB6 CD99L2 IKBKB MIR320A PI4K2B PPP1R3D AKR7A2 NMU DDIT4 LCP2 KIF1B MIR1282 LYPD6B PPP1R9A CCDC152 PRDM5 BLMH MUL1 CYB561 GRIP2
MRPS27 IDH3A PREB PLAAT3 CTSV H2AZ2 C12orf60 BAHD1 POLR3E MIIP QTRT1 NR0B2 ANXA9 MIR129-1 LOC389705 APOM MIR208A HAS2-AS1 LOC283335 DBN1 POM121 FOXO4 PRPF40A ICA1 H3C6
ADRA2C PPP1R3F DOT1L RNF10 PSMC6 RIOX1 PLS1 MT2A RAB2A CPTP EPPK1 LOC730668 FNTA P2RX7 MTTP CAPN1 HDX ATP13A1 OLIG2 MIR4763 BTBD8 COL13A1 IRS1 FGF22 PEX11G
MANF PORCN CDKAL1 MIR3671 PLEKHG3 FHIP2A PARL PHYKPL KSR2 GPR176 MRAP2 REEP3 ISOC1 MIR4497 MBD2 NR2C1 MIR4294 DFFB CDX2 MIR3188 ABCB9 NDUFB4 MYO5A MFSD2A CD247
LARP7 CABP1 LDHB GAR1 LLGL1 CAPN11 FEN1 COMMD2 ENSA KCTD13 MIR20B MAPK9 KMT2D COTL1 NFE2L1 KRT18 RMP64 CHCHD1 RBM48 ANKRD53 C1orf174 CNTD1 CSAD CAMK2G ATP8B2
KIF2A ZNG1E OTUB2 LCN10 ARMH4 PDCD1 CLCN3 BORCS5 LINC00309 ARID4B GEMIN4 KRTAP10-6 CBX8 MATN2 ACP1 PEX6 EIF5B HES7 METTL4 CDC7 LEPROTL1 TASOR2 CIART BAGE4 COPG1
FAM50A RLN3 DNAJC19 GPBP1 LMNTD2 GOPC CPQ H4C2 CA5BP1 MRPL28 AMOTL1 CFAP69 MAGEE1 FUNDC1 ASTE1 MDS2 POLR1A PLAAT1 GALR2 MARK1 PBX2 ATP5F1E ERCC8 HIPK3 DLG2
RBPMS GPAM COP1 DHCR7 LPCAT3 HSD17B7P2 EIF2B4 HSBP1L1 IFT81 PSCA BTRC AGO4 NAIF1 DLAT CILP2 PRRX1 B3GNT9 FTH1 CORO1A ZBED8L QKI EDEM1 GBGT1 PTPDC1 NADK2
FOS C2CD2 GANC IL7 APEX2 EXPH5 FCRLA CDK2AP1 PNPLA5 UTP4 PALS2 H3C12 PNMA3 MLXIP MED6 LINC00092 MMP16 LRRC75A RUMY2 NPY2R LCP1 CDCA8 ANKRD49 MBNL1 R3HDM1
KYAT3 LPP PPP2R5E CD14 PAN3 ISG20 GGA2 AEBP2 C8orf44 ARK2N DPYSL5 ABAT PLEKHM3 RAB3IL1 TASOR ANKRD46 RINL DYNLT3 LOC100129148 CCDC82 CDK13 ANO9 HACL1 ATP6V0B COA6
ABI1 FARP1 NTRK3 MIR612 EPN1 DDX31 GTF2H2C ETV2 FABP6 DDX21 ALDH1A2 KCNQ1DN LPXN ADGRA2 RANBP1 GPRASP2 RNF103 ATG9A NFE2L2 MDP1 FAM13C MFHAS1 CKLF-CMTM1 MEIG1 ITPKC
PRRC1 LOC286367 POLD3 CCDC178 GPC2 LOC728024 MPZL1 FASTK RER1 MIR3199-2 LOC100272217 BAK1 MSMB PALB2 MIR3944 LOC100131564 APOA5 GLRX2 CFAP73 PRSS36 MAP3K5 MED12L DNAJC21 HTT LINC00324
ARMCX4 APOBEC3B MTFR1L ACY3 ANKDD1A AGPAT1 GNAO1 NUP42 ACOT8 ADAMTS2 MDFIC PEX26 PSPN H4C16 PSMC1 NCK1 CRKL MON1A RARS2 QTGAL ATIC C1orf54 EIF5 GPSM2 HSPD1
CCDC85C PDE4A PTGER4 KRTAP20-1 LRRC37BP1 CHAF1A DBX1 FNDC5 KCNQ1OT1 DCAF15 KIF2C INCA1 FRY B4GALT7 ALPK1 MMAA CRNDE KLHDC2 CCDC97 PPP2R3B MUC4 NUCB1 RCSD1 C20orf203 DOK2
DUSP7 INAVA FBH1 MYH9 HSD17B7 RAB32 KCNH3 CEP192 CACNB3 LRRC37A3 MIR4461 NBEAL2 FXYD6 IL18BP PRRG1 HMOX2 CIAPIN1 ATP5MC2 POGZ BRI3BP HENMT1 EPHX1 RFXANK CEP83 BIRC5
GPATCH11 HSP90B1 ANLN LOC100129518 MIR129-2 KCNJ11 EXOC3 C9orf163 RILP AREL1 FAM78B GAB2 ASPM PAXBP1 RBFOX2 ANKRD54 EMC7 KLHL33 CDC25C LEO1 C1orf198 ITGB7 HES3 MIR484 EXOC4
MIR642B ARHGAP33 NUP210 CASKIN2 CLEC14A ADAMTS4 PLK3 KLC2 MCPH1 DOCK8-AS1 CLIC2 SLEAR MAP2K4 GTSE1 AKTIP GTF2IRD2B RMND1 C6orf132 GPCPD1 HIP1 MTRFR LOC388849 IQGAP3 GDAP1 CMC4
KCNQ2 BIRC3 CSPG4 GEMIN7 MIR4767 CCDC126 LRRC4 RAB22A PIGB MTMR2 GPR135 MFN1 BMS1P1 CMTM4 MTFP1 CD46 ITPKB FOXN2 OXCT1 CNKSR2 SELENOI BOD1L1 GGNBP1 CCDC57 MIR4800
EPS15 GPR88 POLDIP3 CACTIN PITPNM3 MIR3909 PIR DRC9 PTN MRTFA PIR-FIGF HOGA1 GPC5 CIROZ CENATAC DENND11 PFDN5 JAZF1 KIAA1191 LOC100132352 FKBP5 GINM1 TENT4B MIR3184 EPSTI1
ANTKMT KIF13B FAM204A AMER2 COL19A1 RIF1 NEURL2 P2RX4 LEKR1 KRTAP12-3 CYP20A1 DPAGT1 PTCD1 CFAP184 C12orf43 NFKBIZ KLHL17 PLEKHA7 CDC20 MIR596 PSME2 DHX30 MON2 ITGB3BP GRTP1
PREP ABCC13 ME1 DNAJC12 MS4A3 MPND CHSY1 PRKD1 DAZAP2 MVB12A BORCS6 PIWIL4 PITPNC1 PSMD1 FKBP7 LRRTM1 R3HCC1L RNF185 CBX6 BBLN RASAL1 KCNK12 CSNK1A1P1 MIR1915HG ETFRF1
LOXL4 NME5 LPL NMRAL1 RELL1 LRRN1 MYH7B MARCHF4 RBM4B CHST13 LNX2 PIN1 GLYCTK IL6 AP5S1 ANGEL2 ABLIM2 PTTG1IP APP PCDHGB1 ANTXR2 MAST2 BRSK2 CTPS1 MCUB
LOC729970 BAIAP2 ANP32B GRM2 MICOS13 RBM5 GDAP2 ELOF1 PTCD3 KCNN3 NXPH1 FGF8 MFF RB1CC1 CBX3 TIMM29 DKKL1 CMBL NUAK2 FGF17 ARPC4 FANCF LTAP1 CPEB2 DCTPP1
GPRIN1 MAOB OSBP2 ANKHD1 RNF169 GOLGA8A GPR107 EEF1AKMT3 PARD6B LHB COX5B NPHP3-AS1 KIAA0825 MAP6D1 ANKRD37 PPP3CA-DT TAMALIN H2AC21 ERICH5 FHIP1B RBP4 DNMT3B NAT9 PIK3C3 H3C2
SLC67A2 MON1B LOC643441 PGM2 MRRF DHRS7B HMSD NDUFB3 FAAP20 HCN2 CHMP3 GOLGA1 COMMD5 PTPN9 CENPA PMS2P5 NHEJ1 LOC100132077 DDIT3 LOC100379224 PFKFB3 LRP6 HSPA12A MTIF2 GPNMB
LOC283731 MIR3913-1 EXOC8 LOC339807 FOXP2 HCST NEFH CFAP57 POLR3H REEP2 HLTF HNRNPA3 EFHC1 LAMP1 LINC00173 DNAAF5 GREM1 CDH23 CDC34 MIR4666A ATP5IF1 N4BP3 GSTT1 PDZRN3 BMP2
NHSL1 C20orf96 CALB1 DEUP1 GABRG3 CCDC102B LOC728323 RLF LAMC1 CASP2 CHCHD6 MSANTD4 POLE2 ARHGAP12 HYKK RAB3A NCR1 HAPLN4 CEP295 PLCXD3 MPC2 CRLF3 ERLIN1 IGFBP7 MIR3180-5
ATP8B4 HSPA4L PPWD1 HSPA13 FKBP10 IFT43 ATMIN ARPIN-AP3S2 PLEK2 MIR1185-2 PSPH RALGAPA2 PDLIM5 LYAR IL2RG BRD10 GUCY1A2 RTL8C GPR108 GPX1 MAP3K10 PRSS16 MAGEL2 DRD1 RAI2
MTHFD2 CARS1 CLDN11 LAMA2 MLNR HSPA2 MIR3939 MRPL44 CFAP70 MRPL54 CDV3 MINDY4 BCO2 FERMT2 S1PR3 ARID4A BTG2 AARS2 LGI2 FBXO21 CR1L PRDX3 PCYOX1 MAFG-AS1 C3orf18
H3P6 ATOH1 NEDD4 POU2F2 CD151 ANAPC5 NDUFS2 PSIP1 LYZ PGK1 C18orf32 CALR3 PALMD CPNE4 MYO6 CLTA LIMK1 LOC441242 RUMY1 BRINP2 FFAR1 NME2 PIP5K1A MEPCE CYB5B
COX6B2 CD83 DIXDC1 DEGS2 MSL3 IFITM10 H3C13 MIR4479 MIR452 ANKRD18B FMR1NB B3GNT8 NOA1 CYTOR CEBPB PLEKHJ1 ARHGAP5 CREBL2 FAM66B LOC100288181 DNLZ FAM174B LOC389906 OGFR FAM114A2
NFX1 FOXP1 RFX3 CLPP LOC100506368 CCL26 CLNS1A IFT80 ZBED11 AFDN-DT NSMF CD177 NEDD1 MYLIP GP6 NRSN2 CYB5R2 LSM7 PYGO2 PYGO1 PROB1 ATXN3 COX10 NCAPH AXDND1
NOL4L EIF3M CITED4 NHSL1-AS1 GNAI1 NCALD LDB1 ANKEF1 LOC100294362 P3H3 BCR ENO1 RIMS1 COL27A1 MTHFSD MMP3 PI16 MIR645 GJC1 LIPH MIR4510 PCYT2 ADAMTSL5 APCDD1 NCKAP1
MOB3C RHBDL3 ACTR3 LTC4S KLHL11 CFAP92 REV3L DCTN6 ALKBH8 ENTPD5 SACK1H FAM3B CDNF BRCA1 KCNN2 ISG15 DPM2 FAM86B2 ITPRIP BNIP3L FLJ37035 KRT3 HHAT DPP3 NRIP1
CAND1 HSPB9 MYL4 PRR35 NME9 RCAN3 FRRS1 KIFC3 ACTL10 HINT3 ESR2 BCL9 MUS81 FOXN4 PRMT2 NLRP1 ANKRD13B SACK1F KCTD8 PSMB10 PPP3CB LOC100287015 ADCK5 CDC42EP2 RMST
GRB2 CRIP2 BAALC-AS2 GLB1L LDB2 PRRC2B ERP44 NEDD8 CENPF AMDHD2 NGLY1 DNAH1 NKX3-1 CAMK2N2 GOLT1B HS6ST3 CTSL PTPRG MIR3665 BCRP3 CDYL2 RAB9B HMBS FCMR AIG1
CHD8 MIR4530 MACROH2A2 KLF15 KIRREL1 ADAM22 NPM2 MIR26A2 APOE RAB11B DGCR6L RAB2B HP1BP3 CSNK1G3 RBMX INTS15 ACSL4 GUSBP4 RMC1 KANSL3 RNF187 MTCP1 C1RL CA8 LOC100506469

Gene set: PHF8
PHD finger protein 8. The protein encoded by this gene is a histone lysine demethylase that preferentially acts on histones in the monomethyl or dimethyl states. The encoded protein requires Fe(2+) ion, 2-oxoglutarate, and oxygen for its catalytic activity. Defects in this gene are a cause of mental retardation syndromic X-linked Siderius type (MRXSSD). Four transcript variants encoding different isoforms have been found for this gene. [provided by RefSeq, May 2010] (NCBI Entrez Gene Database, 23133)
Link: http://www.ncbi.nlm.nih.gov/gene/23133
